Organism: Homo sapiens
Source: CellMarker 2.0
Tissue: Nucleus pulposus
Condition: normal

Marker genes (6):
- CA12 (carbonic anhydrase 12): experiment (PMID 24972717)
- CD24 (CD24 molecule): experiment (PMID 24972717)
- FOXF1 (forkhead box F1): experiment (PMID 24972717)
- KRT19 (keratin 19): experiment (PMID 24972717)
- PAX1 (paired box 1): experiment (PMID 24972717)
- PTN (pleiotrophin): experiment (PMID 24972717)

Cell type: Nucleus pulposus cell, Nucleus pulposus
Cell Ontology: CL:0002564
Papers: Novel immortal human cell lines reveal subpopulations in the nucleus pulposus. Arthritis research & therapy 2014 (PMID 24972717)
